Organism: Arabidopsis thaliana
Source: Gene Ontology annotations
Aspect: molecular function
Evidence codes: IBA biological aspect of ancestor

Genes annotated directly (2):
- AT4G25730 (FtsJ-like methyltransferase family protein): enables, IBA
- AT5G13830 (FtsJ-like methyltransferase family protein): enables, IBA

GO term: rRNA (uridine-2'-O-ribose)-methyltransferase activity
Catalysis of the reaction: a uridine in rRNA + S-adenosyl-L-methionine = a 2'-O-methyluridine in rRNA + S-adenosyl-L-homocysteine + H+.
Identifier: GO:0008650
Synonyms: rRNA (uridine-2'-O-)-methyltransferase activity
Parent terms: is a rRNA (uridine) methyltransferase activity; is a RNA 2'-O-methyltransferase activity
